Organism: Homo sapiens
Source: Enrichr library Rummagene signatures
Set type: gene sets mined from supplementary tables of open-access papers
Resource: https://rummagene.com/

Labelled down (197):
ABHD11, ADCY3, AGAP1, AKAP8L, AKT1, AKT1S1, ANKRD11, ARFGAP1, ARL16, ATG4D, ATXN7L2, ATXN7L3, ATXN7L3B, AXIN1, BAG6, BLTP1, BOD1, BOD1L2, BRD7, BRPF1, CACNA2D4, CAMKK1, CAMSAP1, CCDC124, CCDC85C,
CDC42BPB, CDCA4, CELSR2, CHERP, CHMP1A, CIZ1, CLASRP, CNTRL, COL18A1, CRCP, CSNK1E, CSNK1G2, CXXC1, CYB5R5, DDX39A, DIPK1B, DRAP1, DUS1L, DYNLRB1, DZIP1, EEF1D, EEF2, EFCAB14, EIF4B, EXOSC6,
FAM171A1, FAN1, FBXW5, FBXW7, FEM1A, FGFR3, FZD5, GADD45B, GFOD1, GPR63, GRAMD4, HDGFL2, HDLBP, HIC2, HIPK2, HOXB3, IRAK1, KDM6B, KIAA0232, KIAA1191, KIF18B, KIF3B, KIF3C, KMT2D, KRT18,
KRT8, LMNB2, LUC7L3, MAN2A2, MAP3K11, MAPKAPK2, MARK4, MARVELD1, MBD3, MCL1, MEGF8, METAP1D, MEX3D, MICAL2, MID1, MKNK2, MLLT1, MLXIP, MPRIP, MRGBP, MTA1, MTF1, MTSS2, MYH9, MYL4,
MZT2A, MZT2B, NAIP, NIN, NIP7, NOD1, NOP53, NR4A1, OTUD3, PABPC1, PABPC3, PABPC4, PABPN1, PDE4A, PDZD8, PHETA1, PHLPP1, PHPT1, PIEZO1, PITPNM2, PLEKHA7, PLXND1, PMF1, PMF1-BGLAP, PMM2,
POLR3E, PPAN, PPAN-P2RY11, PPP1R9B, PRKAB1, PROCA1, PTMS, PURA, RAB11FIP3, RAB44, RBM3, RDH13, RPL3, RPL8, RPS10, RPS11, RPS15, RPS19, RRS1, RTL8A, RTL8B, RTL8C, SACK1A, SCRIB, SDHAF1,
SETD1A, SETD1B, SETD5, SETDB2, SFPQ, SKI, SLC24A1, SMARCA4, SMTN, SNRNP25, SOCS4, SOX12, SPC24, SPTB, SSH1, STK11, STK40, SURF6, SZRD1, TADA2B, TATDN2, TCF3, TESK1, TET3, TIMM10B,
TMEM201, TNRC6A, TPM2, TPTEP2-CSNK1E, TRAK1, TRMT61A, TTL, TYW1, TYW1B, UCK1, WDR5B, YBX1, ZBED3, ZBTB7A, ZCCHC2, ZDHHC3, ZMAT5, ZNF112, ZNF598, ZNF670, ZSCAN12, ZWINT

Gene set: PMC6787028-41467 2019 12518 MOESM8 ESM.xlsx-m6A Translational Down callouts-GENE
Study: PMC6787028
